GO term: ciliary transition fiber
Species: Mus musculus
Database: Gene Ontology annotations
Description: A nine-bladed, propeller-like protein complex that links the distal end of the basal body and the cilium to the plasma membrane. Functions in protein sorting and gating (i.e. active and passive transport of proteins in and out of the cilium).
Identifier: GO:0097539
Synonyms: cilial transition fiber; cilial transition fibre; ciliary transition fibre; cilium transition fiber; cilium transition fibre
Parent terms: is a intracellular protein-containing complex; part of cilium
Aspect: cellular component
Evidence codes: IBA biological aspect of ancestor; IDA direct assay; IEA electronic annotation; IMP mutant phenotype; ISO sequence orthology

Genes annotated directly (10):
- Cenpf (centromere protein F): part of, IDA (part of kidney collecting duct cell) PMID:25564561; IEA
- Cep164 (centrosomal protein 164): part of, IDA (part of fibroblast) PMID:23955340; IDA PMID:29891944; ISO; IBA; 1 more
- Cep83 (centrosomal protein 83): part of, ISO; IBA; IEA
- Cep89 (centrosomal protein 89): part of, IDA PMID:23789104; ISO; IBA; IEA
- Dzip1 (DAZ interacting protein 1): part of, IMP (part of fibroblast) PMID:23955340
- Fbf1 (Fas binding factor 1): part of, IEA; ISO
- Nin (ninein): part of, IDA (part of fibroblast) PMID:10934040; IDA PMID:23955340; IDA (part of fibroblast) PMID:24947469; IDA (part of kidney collecting duct cell) PMID:25564561; 1 more
- Odf2 (outer dense fiber of sperm tails 2): part of, IDA (part of fibroblast) PMID:24947469
- Sclt1 (sodium channel and clathrin linker 1): part of, ISO; IEA
- Tchp (trichoplein, keratin filament binding): part of, IDA (part of fibroblast) PMID:24947469
